# Increased connective tissue

Organism: Homo sapiens
Source: Human Phenotype Ontology gene annotations

The presence of an abnormally increased amount of connective tissue.

Genes with this phenotype in their diseases (18):
- LAMA2 (laminin subunit alpha 2): Laminin subunit alpha 2-related congenital muscular dystrophy (ORPHA:258, very frequent)
- ANO5 (anoctamin 5): autosomal recessive limb-girdle muscular dystrophy type 2L (OMIM:611307)
- DYSF (dysferlin): autosomal recessive limb-girdle muscular dystrophy type 2B (OMIM:253601)
- NEB (nebulin): Severe congenital nemaline myopathy (ORPHA:171430, frequent)
- ACTA1 (actin alpha 1, skeletal muscle): Severe congenital nemaline myopathy (ORPHA:171430, frequent); Scapulohumeroperoneal Myopathy (OMIM:616852, 1/1)
- TCAP (titin-cap): autosomal recessive limb-girdle muscular dystrophy type 2G (OMIM:601954)
- LMOD3 (leiomodin 3): Severe congenital nemaline myopathy (ORPHA:171430, frequent)
- PSKH1 (protein serine kinase H1): cholestasis, progressive familial intrahepatic, 13 (OMIM:620962, 1/1)
- PLEC (plectin): epidermolysis bullosa simplex 5B, with muscular dystrophy (OMIM:226670)
- NEFL (neurofilament light chain): Charcot-Marie-Tooth disease type 2E (OMIM:607684, occasional)
- TNXB (tenascin XB): Ehlers-Danlos syndrome due to tenascin-X deficiency (OMIM:606408, occasional)
- RYR1 (ryanodine receptor 1): congenital multicore myopathy with external ophthalmoplegia (OMIM:255320); Congenital multicore myopathy with external ophthalmoplegia (ORPHA:98905, frequent)
- LIMS2 (LIM zinc finger domain containing 2): autosomal recessive limb-girdle muscular dystrophy type 2W (OMIM:616827)
- KLHL41 (kelch like family member 41): Severe congenital nemaline myopathy (ORPHA:171430, frequent)
- UROS (uroporphyrinogen III synthase): Congenital erythropoietic porphyria (ORPHA:79277, occasional)
- GATA1 (GATA binding protein 1): Congenital erythropoietic porphyria (ORPHA:79277, occasional)
- AIFM1 (apoptosis inducing factor mitochondria associated 1): Severe X-linked mitochondrial encephalomyopathy (ORPHA:238329, frequent)
- KLHL40 (kelch like family member 40): Severe congenital nemaline myopathy (ORPHA:171430, frequent)

Further genes annotated to more specific terms (12):
- PIK3CA (phosphatidylinositol-4,5-bisphosphate 3-kinase catalytic subunit alpha)
- CHCHD10 (coiled-coil-helix-coiled-coil-helix domain containing 10)
- PCSK1 (proprotein convertase subtilisin/kexin type 1)
- LMNA (lamin A/C)
- AKT2 (AKT serine/threonine kinase 2)
- MC4R (melanocortin 4 receptor)
- POLR3A (RNA polymerase III subunit A)
- POMC (proopiomelanocortin)
- MT-TK (mitochondrially encoded tRNA lysine)
- LIPE (lipase E, hormone sensitive type)
- INPP5K (inositol polyphosphate-5-phosphatase K)
- NOTCH3 (notch receptor 3)

Identifier: HP:0009025
Parent terms: is a Abnormality of connective tissue
Child terms with annotated genes: Increased adipose tissue (12)
